# autosomal dominant nonsyndromic deafness 21

Organism: Xenopus tropicalis
Source: Alliance of Genome Resources disease annotations
Evidence codes: IEA electronic annotation

An autosomal dominant nonsyndromic deafness that has material basis in variation in the chromosome region 6p24.1-p22.3.

Associated genes (1):
- ripor2 (RHO family interacting cell polarization regulator 2): implicated via orthology, IEA based on RIPOR2 (Hsa)

Identifier: DOID:0110551
Synonyms: autosomal dominant deafness 21; autosomal dominant nonsyndromic hearing loss 21; DFNA21
Parent terms: is a autosomal dominant nonsyndromic deafness
